GO term: amino-acid betaine catabolic process
Species: Bos taurus
Database: Gene Ontology annotations
Description: The chemical reactions and pathways resulting in the breakdown of any betaine, the N-trimethyl derivative of an amino acid.
Identifier: GO:0006579
Synonyms: betaine breakdown; betaine catabolic process; betaine catabolism; betaine degradation
Parent terms: is a amino-acid betaine metabolic process; is a modified amino acid catabolic process
Aspect: biological process
Evidence codes: IEA electronic annotation

Genes annotated directly (1):
- BHMT (betaine--homocysteine S-methyltransferase): involved in, IEA
